Organism: Macaca mulatta
Source: Gene Ontology annotations
Aspect: biological process
Evidence codes: IEA electronic annotation

Genes annotated directly: involved in, IEA (6):
CD300A CLEC12A GRN PTPN11 PTPN6 SRC

GO term: negative regulation of neutrophil activation
Any process that stops, prevents or reduces the frequency, rate or extent of neutrophil activation.
Identifier: GO:1902564
Synonyms: down regulation of neutrophil activation; down-regulation of neutrophil activation; downregulation of neutrophil activation
Parent terms: is a negative regulation of leukocyte activation; is a regulation of neutrophil activation
Regulates: negatively regulates neutrophil activation
